# NONMMUG007687

Organism: Mus musculus
Source: miEAA, NPInter mature

microRNAs (6):
mmu-miR-130b-3p, mmu-miR-217-5p, mmu-miR-381-3p, mmu-miR-539-3p, mmu-miR-682, mmu-miR-876-5p
